Relations of Homo sapiens FAM169BP in MSigDB transcription factor motif sets, through Pathway Commons

FAM169BP has its expression controlled by ATP12A; CUX1; FOXF2; LHX3; PRRX2; VSX1.